Organism: Homo sapiens
Source: ChEA3 tissue library, skin
Content: genes co-expressed with the factor in samples of this tissue

Co-expressed genes (300):
AC006509.7, APOBEC3D, ATAD3C, NPM1P40, RP5-1174J21.1, RP11-586D5.3, MTCO2P22, TIPIN, MTND3P25, LRRC69, RP4-657E11.10, AC098614.1, BMPR1B, MIXL1, AC013262.1, SOCS5P3, GNB5, ARSK, INKA2, STRADA, HMGB3P20, ST7L, MTCYBP19, RPL29P33, ANKS1B,
PRRG3, TNFSF13B, AC092933.4, NRM, MPRIPP1, EYA1, MRPS31P2, SLC25A15, SCYL3, HNRNPA1P3, AC024060.1, DAP3P2, KCNJ3, AC013470.8, RP11-359M6.2, AC069542.1, Z97634.3, AC012493.1, AMD1P2, RP3-499B10.3, RPS6KA6, AC093826.1, MTCO2P2, ITGAD, MRPS18C,
RP11-529J17.3, MT2P1, MTCO1P6, RP11-420J11.1, AC004953.1, RP11-846F4.6, OR1AB1P, AC073657.1, TNFRSF17, RP11-849F2.10, USP29, AC005086.2, AL691477.1, MTCO1P18, IGHVII-23-1, RBFOX3, RPS26P56, AC009977.1, RP11-325O24.5, MTND4P6, CH17-125A10.1, RP11-74B21.1, BNIP3P27, RP4-604A21.1, CH17-184J24.1,
USP9YP4, PSMD10P2, RTF1, TPST2, PHF11, KAT7, RPL12P41, FMO9P, RP11-34P1.2, FAM177A1, MAFF, MTND4P35, MROH7-TTC4, RP11-44M6.3, HMGN2P46, SCOCP1, CH17-60O17.11, IGHVII-44-2D, GJD2, ZNF90P3, FGF12, RPS24P18, PRR34, C5orf63, IPO4,
RAB11FIP2, AC079248.1, SIX3, SMUG1, NEUROD1, RPSAP74, GPM6A, FGF23, CNNM2, PPM1D, MTND4LP30, SEPTIN14P8, SPATA4, LRMDA, RP11-81B10.2, MTATP6P2, MTCO1P24, PA2G4P2, RPS8P3, KIAA1210, PPM1K, MED10, AC068657.2, ATP5F1EP2, HMGB1P5,
PTMAP5, ZNF302, OSBP, MTATP8P1, FAM9B, EMC7, RPS26P3, ENDOV, RPS26P13, PACRG, RP11-1113L8.6, INGX, RP11-492D6.3, CTB-159G17.3, ADAMTS14, BTBD9, AC007347.1, RP11-820K3.3, NCALD, AC000367.1, FCRL2, MPND, RAD52, AC008171.1, SNRPGP16,
RP11-373F14.1, IGHVIII-26-1, RP11-413N13.1, RP11-726G23.8, RP4-655C5.7, AC010518.3, CTD-3216D2.4, RP11-468N14.8, CTD-2057D4.2, IGHVII-67-1, RP11-1437A8.2, NMTRS-TGA3-1, RP11-76H14.5, RP11-395E19.5, REXO1L9P, AC005042.1, AC006499.9, AC008622.1, AC009121.1, AC011380.1, AC012363.1, AC016734.1, AC018902.1, AC022210.1, AC026449.1,
AC055866.1, AC063956.1, AC063956.2, AC069499.1, AC073130.2, AC104581.1, AC105009.1, AL138751.1, AL158839.1, AL162426.1, AL356135.1, AP001888.1, CH17-184J24.2, CH17-184J24.3, CH17-184J24.4, CH17-220P3.1, CH17-220P3.2, CH17-220P3.3, CR759815.1, CR847794.1, CT476828.15, CT476828.7, CT476828.8, GU182339.6, GU182343.5,
GU182351.11, GU182354.3, GU182354.5, GU182358.3, IGHD1-1, IGHD1-14, IGHD1-20, IGHD1-26, IGHD1-7, IGHD1OR15-1A, IGHD1OR15-1B, IGHD2-21, IGHD4-11, IGHD4-17, IGHD4-23, IGHD4-4, IGHD4OR15-4A, IGHD4OR15-4B, IGHD5-12, IGHD5-18, IGHD5-24, IGHD5-5, IGHD5OR15-5A, IGHD5OR15-5B, IGHD6-13,
IGHD6-19, IGHD6-25, IGHD6-6, IGHD7-27, IGHV1OR16-2, IGHVIII-22-2, REXO1L10P, RP1-66C13.2, RP11-145M9.2, RP11-147B8.3, RP11-157B13.10, RP11-23E10.5, RP11-324E6.8, RP11-32B5.4, RP11-483E23.12, RP11-536P16.11, RP6-166C19.17, RP6-166C19.18, RP6-166C19.20, RP6-166C19.23, SPDYE13, TRBD1, TRDD1, TRDD2, TRDD3,
USP9YP24, VN1R105P, WI2-1043J20.1, XXBAC-BCX105G6.11, RP11-529J17.5, USP9YP16, IGHVIII-67-3, RP11-586K12.5, TRIM60P10Y, ELOCP10, ELOCP34, IGHD3OR15-3A, IGHD3OR15-3B, RAB9AP5, USP9YP33, ELOCP12, ELOCP6, DNAJC19P2, AL049872.1, AC008641.1, GU182352.6, NUP210P2, IGLVI-42, GU182338.2, AC010518.2,
AC006445.1, RP11-598G2.1, RP1-81D8.6, LL22NC03-102D1.16, RP11-5K16.3, RP11-27G13.5, SLC25A1P2, IGHVIII-67-2, TSPY16P, UBDP1, IGLV3-31, IGLVVII-41-1, KRT18P53, IGHVIII-25-1, AC137675.1, XXBAC-B33L19.10, GU182353.5, RP11-536C10.22, TSPY23P, AC017019.1, RP11-147B8.2, WI2-2221J1.1, GNG5P1, CH17-223I5.10, RP11-144A16.5

Transcription factor: NEUROD2 (neuronal differentiation 2)
